# Atp1b3

Organism: Mus musculus
Source: miEAA, miRTarBase mature

microRNAs (3):
mmu-miR-190a-5p, mmu-miR-3065-5p, mmu-miR-7b-5p
